# Membranous nephropathy

Organism: Homo sapiens
Source: Enrichr library Rare Diseases GeneRIF ARCHS4 Predictions
Set type: genes associated with a disease
Resource: https://www.ncbi.nlm.nih.gov/gene/about-generif

Genes (200):
ABCD1, ACSL1, ADGRE2, ADORA2A, AMPD3, ANO6, ANXA11, AP5B1, AQP9, ARAP1, ARHGAP31, BCL3, C1QA, C1QC, C3AR1, C5AR1, CCR1, CCR5, CCRL2, CD14, CD163, CD274, CD4, CD40, CD68,
CEBPB, CEBPD, CHMP4B, CHST15, CMKLR1, CREG1, CSF1R, CTDSP1, CTSA, CTSB, CTSD, CTSH, CTSL, CTSS, CTSZ, CXCL16, CYBB, DHX58, DRAM1, DTX3L, EFHD2, EHBP1L1, EHD1, EHD4, ELF4,
ELL, EMILIN2, ENG, FCER1G, FCGRT, FLVCR2, FMNL3, FNDC3B, FOSL2, FTL, FURIN, GAA, GBP2, GNAI2, GNS, GPR84, GRAMD1A, GRINA, GRN, H6PD, HCK, HELZ2, HEXB, HLA-A, HLA-E,
ICAM1, IER3, IFI30, IFNGR2, IGF2R, IL10RA, IL13RA1, IL1RN, IRAK2, ISY1-RAB43, ITGAX, KCNQ1, LACTB, LAMP1, LAP3, LAPTM5, LGALS9, LHFPL2, LILRB1, LILRB2, LILRB3, LILRB4, LITAF, LRP10, LYN,
MAN2B1, MAPKAPK2, METRNL, MGAT1, MMP14, MMP19, MOB3C, MSC, MVP, MX2, MYO9B, NCF2, NFKB1, NFKB2, NFKBIE, NINJ1, NOD2, NPL, NUCB1, OGFR, OSCAR, PARP12, PARP14, PFKFB3, PIK3AP1,
PIK3R5, PILRA, PIM3, PLAUR, PLEKHO1, PLEKHO2, PLXND1, PPP1R18, PRKCD, PSAP, PXDC1, RAB20, RAB7B, RAPGEF1, RELB, RIPK1, RNF19B, SBNO2, SDF4, SECTM1, SIGLEC1, SIGLEC9, SIRPA, SLAMF7, SLC15A3,
SLC16A3, SLC2A6, SLC43A2, SLC7A7, SOCS3, SPHK1, SPI1, SPSB1, SQOR, SRC, STAB1, STAT3, STAT6, STK40, STX11, STXBP2, SUSD6, TAP1, TBC1D2B, TCIRG1, TEP1, TFE3, TGFB1, TGFBR2, TGOLN2,
THEMIS2, TICAM1, TLN1, TLR2, TLR4, TLR8, TMBIM1, TMEM127, TNFAIP2, TNFRSF14, TNFRSF1A, TNFRSF1B, TNIP1, TNS3, TOM1, TPP1, TRAF1, TRIM25, TYMP, TYROBP, UNC93B1, VASP, WDR1, ZC3H12A, ZNFX1
